hypogonadotropic hypogonadism 16 with or without anosmia
Mus musculus, Alliance of Genome Resources disease annotations

A hypogonadotropic hypogonadism that has material basis in mutation in the SEMA3A gene on chromosome 7, sometimes in association with mutations in other genes.

Identifier: DOID:0090080
Synonyms: HH16; SEMA3A-RELATED CONDITION
Parent terms: is a autosomal dominant disease; is a hypogonadotropic hypogonadism; is a Olfaction Disorders
Evidence codes: IEA electronic annotation

Associated genes (1):
- Sema3a (sema domain, immunoglobulin domain (Ig), short basic domain, secreted, (semaphorin) 3A): implicated via orthology, IEA based on SEMA3A (Hsa)
